Organism: Homo sapiens
Source: Gene Ontology annotations
Aspect: biological process
Evidence codes: IBA biological aspect of ancestor; IDA direct assay; IEA electronic annotation; IEP expression pattern; IMP mutant phenotype

Genes annotated directly (5):
- DDR1 (discoidin domain receptor tyrosine kinase 1): involved in, IMP PMID:12065315; IEA
- ITGB3 (integrin subunit beta 3): involved in, IMP PMID:8837777
- AAMP (angio associated migratory cell protein): involved in, IEP PMID:18634987; IBA
- CCN3 (cellular communication network factor 3): involved in, IDA PMID:20139355
- PLAT (plasminogen activator, tissue type): involved in, IBA

Further genes annotated to more specific terms (4):
- PRNP (prion protein (Kanno blood group))
- PDGFRB (platelet derived growth factor receptor beta)
- PARVA (parvin alpha)
- DDIT3 (DNA damage inducible transcript 3)

GO term: smooth muscle cell migration
The orderly movement of a smooth muscle cell from one site to another, often during the development of a multicellular organism.
Identifier: GO:0014909
Parent terms: is a muscle cell migration
Child terms with annotated genes: smooth muscle cell chemotaxis (2); vascular associated smooth muscle cell migration (2)
